# hindlimb digit 1 phalanx pre-cartilage condensation

Organism: Mus musculus
Source: Alliance of Genome Resources curated wild-type expression
Aspect: anatomical structure

Genes expressed here (3):
- Rara (retinoic acid receptor, alpha): (TS21, RNA in situ) PMID:10842077
- Sox9 (SRY (sex determining region Y)-box 9): (TS21, RNA in situ) PMID:20034107
- Gli1 (GLI-Kruppel family member GLI1): (TS21, RNA in situ) PMID:9152005

Identifier: EMAPA:17726
Parent terms: is a hindlimb phalanx pre-cartilage condensation; part of hindlimb digit 1 mesenchyme
